Phenotype: Viral infection-induced rhabdomyolysis
Species: Homo sapiens
Database: Human Phenotype Ontology gene annotations
Description: Rhabdomyolysis induced by a viral infection.
Identifier: HP:0003558
Parent terms: is a Rhabdomyolysis

Genes with this phenotype in their diseases (12):
- ATP2A2 (ATPase sarcoplasmic/endoplasmic reticulum Ca2+ transporting 2): Rhabdomyolysis 2 (OMIM:621236, 8/8)
- TSEN34 (tRNA splicing endonuclease subunit 34): Pontocerebellar hypoplasia type 2 (ORPHA:2524, occasional)
- DGUOK (deoxyguanosine kinase): Adult-onset multiple mitochondrial DNA deletion syndrome due to DGUOK deficiency (ORPHA:329314, occasional)
- LPIN1 (lipin 1): Genetic recurrent myoglobinuria (ORPHA:99845, frequent)
- TSEN54 (tRNA splicing endonuclease subunit 54): Pontocerebellar hypoplasia type 2 (ORPHA:2524, occasional)
- TSEN2 (tRNA splicing endonuclease subunit 2): Pontocerebellar hypoplasia type 2 (ORPHA:2524, occasional)
- SEPSECS (Sep (O-phosphoserine) tRNA:Sec (selenocysteine) tRNA synthase): Pontocerebellar hypoplasia type 2 (ORPHA:2524, occasional)
- MT-CO3 (mitochondrially encoded cytochrome c oxidase III): Genetic recurrent myoglobinuria (ORPHA:99845, frequent)
- OBSCN (obscurin, cytoskeletal calmodulin and titin-interacting RhoGEF): Genetic recurrent myoglobinuria (ORPHA:99845, frequent)
- ALDOA (aldolase, fructose-bisphosphate A): Glycogen storage disease due to aldolase A deficiency (ORPHA:57, frequent)
- MT-CO1 (mitochondrially encoded cytochrome c oxidase I): Genetic recurrent myoglobinuria (ORPHA:99845, frequent)
- TSEN15 (tRNA splicing endonuclease subunit 15): Pontocerebellar hypoplasia type 2 (ORPHA:2524, occasional)
